# GO0046581 intercellular canaliculus

Organism: Mus musculus
Source: miEAA, miRWalk GO mature

microRNAs (4):
- mmu-miR-190a-5p
- mmu-miR-30a-5p
- mmu-miR-30e-5p
- mmu-miR-541-5p
